Organism: Homo sapiens
Source: Harmonizome dataset Pathway Commons Protein-Protein Interactions
Set type: interacting protein
Association: protein-protein associations from low-throughput or high-throughput protein-protein interaction data
Measurement: association by data aggregation

Genes (97):
- B4GALT5 (beta-1,4-galactosyltransferase 5)
- CLU (clusterin)
- LBP (lipopolysaccharide binding protein)
- FGB (fibrinogen beta chain)
- APOA4 (apolipoprotein A4)
- C3 (complement C3)
- IGLL5 (immunoglobulin lambda like polypeptide 5)
- B4GALT4 (beta-1,4-galactosyltransferase 4)
- VTN (vitronectin)
- FGG (fibrinogen gamma chain)
- SHBG (sex hormone binding globulin)
- FGA (fibrinogen alpha chain)
- APCS (amyloid P component, serum)
- ALB (albumin)
- PLG (plasminogen)
- PON3 (paraoxonase 3)
- IGHG2 (immunoglobulin heavy constant gamma 2 (G2m marker))
- IGFALS (insulin like growth factor binding protein acid labile subunit)
- AHSG (alpha 2-HS glycoprotein)
- ST3GAL2 (ST3 beta-galactoside alpha-2,3-sialyltransferase 2)
- C1S (complement C1s)
- PON1 (paraoxonase 1)
- KIAA0753 (KIAA0753)
- C9 (complement C9)
- ST3GAL6 (ST3 beta-galactoside alpha-2,3-sialyltransferase 6)
- APOC2 (apolipoprotein C2)
- B3GNT4 (UDP-GlcNAc:betaGal beta-1,3-N-acetylglucosaminyltransferase 4)
- APOA1 (apolipoprotein A1)
- B4GALT6 (beta-1,4-galactosyltransferase 6)
- CHST2 (carbohydrate sulfotransferase 2)
- HRG (histidine rich glycoprotein)
- B4GALT1 (beta-1,4-galactosyltransferase 1)
- KNG1 (kininogen 1)
- B3GNT2 (UDP-GlcNAc:betaGal beta-1,3-N-acetylglucosaminyltransferase 2)
- TRIM33 (tripartite motif containing 33)
- B3GNT1
- DUOX1 (dual oxidase 1)
- APOE (apolipoprotein E)
- GC (GC vitamin D binding protein)
- B3GNT7 (UDP-GlcNAc:betaGal beta-1,3-N-acetylglucosaminyltransferase 7)
- AMBP (alpha-1-microglobulin/bikunin precursor)
- EPYC (epiphycan)
- ST3GAL1 (ST3 beta-galactoside alpha-2,3-sialyltransferase 1)
- CHST5 (carbohydrate sulfotransferase 5)
- SAA4 (serum amyloid A4, constitutive)
- ORM2 (orosomucoid 2)
- CFB (complement factor B)
- C1R (complement C1r)
- F2 (coagulation factor II, thrombin)
- C6 (complement C6)
- B4GALT2 (beta-1,4-galactosyltransferase 2)
- CFH (complement factor H)
- MMP14 (matrix metallopeptidase 14)
- PROS1 (protein S)
- A1BG (alpha-1-B glycoprotein)
- COL1A2 (collagen type I alpha 2 chain)
- SAA2 (serum amyloid A2)
- KIRREL1 (kirre like nephrin family adhesion molecule 1)
- ITIH1 (inter-alpha-trypsin inhibitor heavy chain 1)
- TTR (transthyretin)
- OPTN (optineurin)
- ASPM (assembly factor for spindle microtubules)
- CP (ceruloplasmin)
- TRA2B (transformer 2 beta homolog)
- SPTLC2 (serine palmitoyltransferase long chain base subunit 2)
- C4A (complement C4A (Chido/Rodgers blood group))
- COL1A1 (collagen type I alpha 1 chain)
- APOA2 (apolipoprotein A2)
- ST3GAL4 (ST3 beta-galactoside alpha-2,3-sialyltransferase 4)
- COL6A6 (collagen type VI alpha 6 chain)
- APOM (apolipoprotein M)
- ACAN (aggrecan)
- SERPIND1 (serpin family D member 1)
- KLC1 (kinesin light chain 1)
- COL5A1 (collagen type V alpha 1 chain)
- CHST6 (carbohydrate sulfotransferase 6)
- A2M (alpha-2-macroglobulin)
- CHST1 (carbohydrate sulfotransferase 1)
- IGLC2 (immunoglobulin lambda constant 2)
- HPR (haptoglobin-related protein)
- ST3GAL3 (ST3 beta-galactoside alpha-2,3-sialyltransferase 3)
- SERPINA1 (serpin family A member 1)
- APOC1 (apolipoprotein C1)
- B3GNT3 (UDP-GlcNAc:betaGal beta-1,3-N-acetylglucosaminyltransferase 3)
- ITIH2 (inter-alpha-trypsin inhibitor heavy chain 2)
- CD5L (CD5 molecule like)
- HP (haptoglobin)
- ITIH4 (inter-alpha-trypsin inhibitor heavy chain 4)
- GCC2 (GRIP and coiled-coil domain containing 2)
- FN1 (fibronectin 1)
- C4BPB (complement component 4 binding protein beta)
- B4GALT3 (beta-1,4-galactosyltransferase 3)
- C4BPA (complement component 4 binding protein alpha)
- GNAQ (G protein subunit alpha q)
- UBE2L3 (ubiquitin conjugating enzyme E2 L3)
- DNA2 (DNA replication helicase/nuclease 2)
- APOC3 (apolipoprotein C3)

Set: LUM
lumican. This gene encodes a member of the small leucine-rich proteoglycan (SLRP) family that includes decorin, biglycan, fibromodulin, keratocan, epiphycan, and osteoglycin. In these bifunctional molecules, the protein moiety binds collagen fibrils and the highly charged hydrophilic glycosaminoglycans regulate interfibrillar spacings. Lumican is the major keratan sulfate proteoglycan of the cornea but is also distributed in interstitial collagenous matrices throughout the body. Lumican may regulate collagen fibril organization and circumferential growth, corneal transparency, and epithelial cell migration and tissue repair. [provided by RefSeq, Jul 2008] (NCBI Entrez Gene Database, 4060)
Link: http://www.ncbi.nlm.nih.gov/gene/4060
